# positive regulation of vascular endothelial cell proliferation (GO:1905564)

Organism: Rattus norvegicus
Source: miEAA, GO Annotations indirect mature

microRNAs (13):
- rno-miR-1-3p
- rno-miR-124-3p
- rno-miR-141-3p
- rno-miR-17-5p
- rno-miR-206-3p
- rno-miR-214-3p
- rno-miR-29b-3p
- rno-miR-320-3p
- rno-miR-34a-5p
- rno-miR-7a-5p
- rno-miR-7b
- rno-miR-93-5p
- rno-miR-98-5p
